human papillomavirus 59: curated Gene Ontology annotations
Source: UniProt-GOA
Evidence codes: IDA direct assay; IPI physical interaction

host cell nucleus (cellular component, GO:0042025)
- ORF putative E6 (Protein E6): part of, IDA PMID:22013048

protein binding (molecular function, GO:0005515)
- ORF putative E6: enables, IPI with UniProtKB:O00560 PMID:36115835; enables, IPI with UniProtKB:O14936 PMID:36115835; enables, IPI with UniProtKB:O15018 PMID:36115835
